# Junctional Epidermolysis Bullosa 2C, Laryngoonychocutaneous

Organism: Rattus norvegicus
Source: Rat Genome Database disease ontology annotations
Evidence codes: ISO sequence orthology

Genes annotated directly (1):
- Lama3 (laminin subunit alpha 3): ISO from OMIM; ISO from ClinVar PMID:10366601; ISO from CTD PMID:12915477

Identifier: DOID:9007903
Synonyms: JEB2C; laryngeal and ocular granulation in indian children; laryngo-onycho-cutaneous syndrome; laryngoonychocutaneous syndrome; LOCS; Logic syndrome
Parent terms: is a syndrome; is a junctional epidermolysis bullosa; is a conjunctival disease; is a laryngeal disease
